Organism: Homo sapiens
Source: Harmonizome dataset GO Biological Process Annotations 2023
Set type: biological process
Association: gene-biological process associations from curated gene annotations
Measurement: association by literature curation

Genes (177):
ABI3BP, ADAM10, ADAM15, ADAM8, ADAMTS1, ADAMTS10, ADAMTS12, ADAMTS13, ADAMTS14, ADAMTS15, ADAMTS16, ADAMTS17, ADAMTS18, ADAMTS19, ADAMTS2, ADAMTS20, ADAMTS3, ADAMTS4, ADAMTS5, ADAMTS6, ADAMTS7, ADAMTS8, ADAMTS9, ADAMTSL4, APLP1,
APP, ATP7A, BMP1, C6orf15, CAPG, CCDC80, CMA1, COL10A1, COL11A1, COL11A2, COL12A1, COL13A1, COL14A1, COL15A1, COL16A1, COL17A1, COL18A1, COL19A1, COL1A1, COL1A2, COL22A1, COL23A1, COL24A1, COL27A1, COL28A1,
COL2A1, COL3A1, COL4A1, COL4A2, COL4A3, COL4A5, COL4A6, COL5A1, COL5A2, COL5A3, COL7A1, COL8A1, COL8A2, COL9A1, COL9A2, COL9A3, COLGALT1, COLGALT2, COLQ, CREB3L1, CRTAP, CTSG, CTSK, CTSS, CTSV,
CYP1B1, DDR2, DMP1, DPT, ECM2, ELANE, ELN, EXOC8, FLOT1, FLRT2, FURIN, GAS6, GFOD2, GPM6B, GREM1, GSN, HAS1, HAS2, HAS3, HMCN1, HPSE2, IBSP, KIF9, KLK4, KLK5,
KLK7, LAMC1, LCP1, LOC105378220, LOX, LOXL1, LOXL2, LOXL3, LOXL4, LUM, MANSC4, MATN1, MATN2, MATN3, MATN4, MIA, MMP1, MMP10, MMP11, MMP12, MMP13, MMP14, MMP15, MMP16, MMP17,
MMP19, MMP2, MMP20, MMP23A, MMP23B, MMP24, MMP26, MMP27, MMP28, MMP3, MMP7, MMP8, MMP9, NDNF, NF1, NID1, NID2, NOXO1, NPNT, OPTC, OTOL1, P3H4, PLG, PLOD3, POSTN,
PRSS1, PRSS2, PXDN, QSOX1, RECK, SCX, SERPINF2, SERPINH1, SH3PXD2B, SLC39A8, SMOC1, SMOC2, SPINK5, SPINT1, SPOCK2, ST7, TGFB1, TGFB2, TGFBI, TGFBR1, THSD4, TLL1, TLL2, TMPRSS6, TPSAB1,
VIT, WASHC1

Gene set: extracellular matrix organization
A process that is carried out at the cellular level which results in the assembly, arrangement of constituent parts, or disassembly of an extracellular matrix. (Gene Ontology, GO_0030198)
Link: http://amigo.geneontology.org/amigo/term/GO_0030198
